Disease: primary ovarian insufficiency 15
Species: Rattus norvegicus
Database: Rat Genome Database disease ontology annotations
Description: A primary ovarian insufficiency that is characterized by onset of oligomenorrhea in the third decade of life, with small ovaries, reduced number of follicles, and elevated gonadotropic hormones and that has material basis in homozygous mutation in the FANCM gene on chromosome 14q21.
Identifier: DOID:0080872
Synonyms: POF15; premature ovarian failure 15
Parent terms: is a autosomal recessive disease; is a primary ovarian insufficiency
Evidence codes: ISO sequence orthology

Genes annotated directly (1):
- Fancm (FA complementation group M): ISO from OMIM; ISO from ClinVar PMID:17289582
